Compound: pergolide
Species: Homo sapiens
Database: DrugCentral

Targets (20):
- DRD4 (dopamine receptor D4): agonist; pKi 7.25; gpcr
- DRD1 (dopamine receptor D1): agonist; mechanism of action; pKi 6.47; gpcr
- CYP2D6 (cytochrome P450 family 2 subfamily D member 6 (gene/pseudogene)): pIC50 6.699; enzyme
- HTR1D (5-hydroxytryptamine receptor 1D): pKi 7.9; gpcr
- HTR2A (5-hydroxytryptamine receptor 2A): pEC50 8.1; gpcr
- HTR1A (5-hydroxytryptamine receptor 1A): pKi 8.5; gpcr
- HTR6 (5-hydroxytryptamine receptor 6): pKi 7.75; gpcr
- ADRA2B (adrenoceptor alpha 2B): pKi 7.5; gpcr
- ADRA1D (adrenoceptor alpha 1D): pKi 6.128; gpcr
- DRD2 (dopamine receptor D2): agonist; mechanism of action; pEC50 8.3; gpcr
- ADRA1A (adrenoceptor alpha 1A): pKi 5.98; gpcr
- DRD5 (dopamine receptor D5): agonist; pKi 6.76; gpcr
- ADRA1B (adrenoceptor alpha 1B): pKi 6.16; gpcr
- DRD3 (dopamine receptor D3): agonist; pEC50 9; gpcr
- HTR1B (5-hydroxytryptamine receptor 1B): pEC50 6.6; gpcr
- KCNH2 (potassium voltage-gated channel subfamily H member 2): pIC50 6.92; ion channel
- ADRA2A (adrenoceptor alpha 2A): pKi 7.3; gpcr
- HTR2C (5-hydroxytryptamine receptor 2C): pEC50 6.5; gpcr
- ADRA2C (adrenoceptor alpha 2C): pKi 7.2; gpcr
- HTR2B (5-hydroxytryptamine receptor 2B): pEC50 8.2; gpcr
